Organism: Rattus norvegicus
Source: Alliance of Genome Resources disease annotations
Evidence codes: IEA electronic annotation

Associated genes (1):
- Csf3 (colony stimulating factor 3): implicated via orthology, IEA based on CSF3 (Hsa)

Disease: allergic cutaneous vasculitis
A hypersensitivity vasculitis that results in inflammation of small blood vessels, characterized clinically by palpable purpura, which is a slightly elevated purpuric rash over one or more areas of the skin.
Identifier: DOID:11450
Synonyms: allergic cutaneous angiitides; Allergic Cutaneous Angiitis; allergic cutaneous vasculitides; autoimmune hypersensitivity angiitis; Cutaneous Leukocytoclastic Angiitides; Cutaneous Leukocytoclastic Angiitis
Parent terms: is a skin disease; is a hypersensitivity vasculitis
